hsa-miR-378b
Homo sapiens, Harmonizome dataset TargetScan Predicted Nonconserved microRNA Targets

Link: http://www.targetscan.org/cgi-bin/targetscan/vert_70/targetscan.cgi?mirg=hsa-miR-378b
Set type: microRNA
Association: target gene-microRNA associations predicted using nonconserved miRNA seed sequences
Measurement: association by computational motif search

Genes (379):
GZMB, KBTBD7, ARFGAP3, ESYT3, TRIAP1, NCAPG, VPS53, GPN1, KRT74, KCNIP1, AFF1, AKAP19, ZFPM2, YAF2, RBM12, DMRT1, SDAD1, CNNM4, PTGES3, ELAC1, PROK2, CHAMP1, RPN2, C4orf46, SPATA3,
PCSK6, PRR20B, AGK, CCNP, RAB6D, COL6A2, KDSR, PRR20E, PRR20D, KRT24, GPR156, PRR20A, NUAK2, TRAF6, TSHR, MPP3, NEUROD4, IP6K3, ADCY2, SOST, IL33, UTY, EPB41L3, PRR20C, CCR7,
PRDM7, RSPH1, NEK1, RAPGEF6, LETM1, SLC7A6, KIR2DS5, DHX58, WDR31, CDAN1, GABRG2, PSMA1, CELSR3, KIR2DS3, SLC9A8, ZNF510, RASAL1, PIK3CG, CTTNBP2, MUCL3, RP1L1, PLCXD2, LY6K, LCE1C, WFDC12,
PRR23C, SGCZ, DHX36, SLC44A5, MMP8, SLC7A6OS, MATCAP1, CRLS1, PSMC2, PKD1L2, NMNAT1, SHE, EEIG1, ESRP2, WDR64, LIPG, SLC25A6, PGLYRP4, RBBP9, TLE2, TUBGCP5, LRP2, POLR2L, PDE6G, DCTPP1,
CHST2, NDP, OAS3, DNAJB5, CHP2, MTAP, WDFY3, PTPRT, IPO4, CCDC125, PRKCH, ZNF557, UBQLN4, LIX1, ZFP36L2, VWA1, CPD, AQP8, FCGR1A, TRAF5, JADE3, PI4K2A, LINC02914, NKX3-1, ACSF3,
TMEM245, CHRNA10, PEBP1, GAB3, ATXN7L3B, CDC42BPA, ALDH3A2, VSIG1, LPCAT4, EXOC2, RAB6A, PEF1, VXN, ANP32E, IRGQ, SRP19, NCAN, CYP8B1, CERS3, CCDC117, CAMKV, UHRF1, ABCF2, OLIG1, TWF1,
RAMP1, TBC1D12, ZNF599, GFPT2, SLC20A2, PALS2, IL17RD, ZC3H7B, CD180, FOXQ1, MSI2, NCBP2, SLC45A2, SPDYE5, ZDHHC12, CNTN5, PRPSAP2, STON1-GTF2A1L, RAB10, TMPRSS13, RNF213, ERAP1, HM13, JMJD8, SCML1,
DNAJC18, GET1, RBX1, GTF2A1L, COMMD10, PHF7, ALPG, CRIPTO, PRDM9, MAOA, HOXB4, CCDC174, APOBEC2, HNRNPLL, CCDC102A, ZNF821, ACP1, GPR180, NUP58, DTYMK, CAPRIN2, COX15, PIM2, ARL10, CACNG8,
TBC1D24, C10orf88, CCDC3, SIRPB1, PDXP, DCK, RIMS4, FSIP1, EDEM1, EML6, ZNF134, GNA13, ARHGEF37, CIPC, TYMSOS, PURB, AKAP11, SLC6A1, SEPSECS, GSPT2, NDFIP2, STAM2, LINC01205, CDIP1, SASH3,
TAGAP, MSH3, GPT2, EMB, DPY19L4, TOR1AIP2, KMT5B, TYW3, DSCAM, ACOT13, NAPG, TAF9B, GPNMB, SMIM5, GRM6, CYGB, RANBP6, PLCB1, CYP7B1, USP6NL, PDE11A, DMXL2, RIC1, CTNNA1, GPCPD1,
RFXAP, SLC25A13, SYNPO2, FBXO40, TSPYL4, PHF2, GUCA1A, RNF150, SRGAP2, POMT2, GOLPH3L, NEK4, ZNF263, VPS35, ZNF189, KRTAP4-12, SSPN, PRDM11, IQSEC1, FLT1, LEPR, MYO1F, GYS1, PARP12, CC2D2B,
LINC02908, ATP5MF-PTCD1, PTCD1, BORCS5, MSR1, GLIS3, TACC1, ZNF595, OR6A2, TRIM44, ENOSF1, MOB3B, TRDMT1, HOOK3, SYN2, SLC2A1, ITPRIPL2, ANKRD6, EOMES, ZNF705D, ADAMDEC1, RIPPLY1, CAMK1G, NRL, MBNL2,
AGTPBP1, CRACDL, BAALC, KCNN3, FAABTP, UBL4A, NT5DC1, PTPN11, ICE2, LPCAT2, KIF2A, CISH, INTS6, PSMA5, SPPL2B, EPM2A, HIPK3, CRKL, TTR, IGFBP4, MAPK9, RLIG1, DIPK2B, ANKRD13C, ZNF623,
ZNF674, ZNF248, ZHX1, ADORA1, TBC1D30, AGO1, LYSET, AHCTF1, ZNF317, NELL1, OR7D2, KLK4, PRH2, QKI, TOMM20L, SINHCAF, TNFRSF10D, NECTIN1, SLC26A5, PAK3, TRIM66, GEMIN7, ARID5B, PAFAH1B1, SIN3B,
ANK3, ZNF649, CCM2L, DEDD, C4orf33, TRIB2, APLNR, RDH10, PAICS, AKR1C4, NOX4, ARAP2, WSB2, PLAG1, S1PR1, BBS1, NDUFAF5, SUN3, RNF125, DDO, ZXDB, SERINC1, KHDC3L, DNAJC6, ARL8B,
ABT1, MAP2K6, STK35, POLR2C
